Organism: Escherichia coli K-12 MG1655
Source: iModulonDB, dataset modulome
Method: independent component analysis of an RNA expression compendium
Expression variance explained: 0.14%

Member genes:
- hcr (b0872): NADH oxidoreductase [Energy production and conversion]
- hcp (b0873): protein S-nitrosylase [Energy production and conversion]
- yccM (b0992): putative 4Fe-4S membrane protein [Energy production and conversion]
- yoaG (b1796): DUF1869 domain-containing protein YoaG [Function unknown]
- yeaR (b1797): DUF1971 domain-containing protein YeaR [Inorganic ion transport and metabolism]
- hmp (b2552): nitric oxide dioxygenase [Energy production and conversion]
- norV (b2710): anaerobic nitric oxide reductase flavorubredoxin [Energy production and conversion]
- norW (b2711): NADH:flavorubredoxin reductase [Energy production and conversion]
- ygbA (b2732): protein YgbA [Function unknown]
- gadW (b3515): DNA-binding transcriptional dual regulator GadW [Transcription]
- ytfE (b4209): iron-sulfur cluster repair protein YtfE [Cell cycle control, cell division, chromosome partitioning]

iModulon: NO Stress iModulon
Regulator: NsrR/NarP
Function: Nitric oxide sensing and detoxification, iron-sulfur cluster repair, anaerobic growth
Category: Redox Stress
Overlap with the known regulon: precision 82%, recall 8%
